impaired complement classical pathway
Mus musculus, Mouse Genome Informatics, Mammalian Phenotype annotations of single-gene genotypes

abnormal function of the plasma protein cascade triggered by antigen:antibody complexes

Identifier: MP:0002473
Parent terms: is a abnormal complement pathway

Genes whose perturbation gives this phenotype (7):
- C9 (complement component 9): C9<em1Sjlg>/C9<em1Sjlg> PMID:27444648; C9<em1Sjlg>/C9<+> PMID:27444648
- Cd55 (CD55 molecule, decay accelerating factor for complement): Cd55<tm1Song>/Cd55<tm1Song> PMID:9892684
- Cfb (complement factor B): Cfb<tm1Hrc>/Cfb<tm1Hrc> PMID:17916747
- Cfp (complement factor properdin): Cfp<tm1Song>/Y PMID:17916747
- Ighm (immunoglobulin heavy constant mu): Ighm<tm1Bhe>/Ighm<tm1Bhe> PMID:21987785
- Jchain (immunoglobulin joining chain): Jchain<tm3Tl>/Jchain<tm3Tl> PMID:9710213; Jchain<tm3Tl>/Jchain<+> PMID:9710213
- Prkdc (protein kinase, DNA activated, catalytic polypeptide): Prkdc<scid>/Prkdc<scid> PMID:7995938
